Disease: Fuchs' endothelial dystrophy
Species: Danio rerio
Database: Alliance of Genome Resources disease annotations
Description: A corneal dystrophy characterized by accumulation of focal outgrowths (guttae) and thickening of Descemet's membrane, leading to corneal edema and loss of vision.
Identifier: DOID:11555
Synonyms: FCED; Fuch's endothelial dystrophy; Fuch endothelial dystrophy; Fuchs atrophy; Fuchs corneal dystrophy; Fuchs dystrophy
Parent terms: is a corneal endothelial dystrophy
Evidence codes: IEA electronic annotation

Associated genes (16):
- c3a.1 (complement C3a, tandem duplicate 1): marker via orthology, IEA based on C3 (Hsa)
- c3a.2 (complement C3a, tandem duplicate 2): marker via orthology, IEA based on C3 (Hsa)
- c3a.3 (complement C3a, tandem duplicate 3): marker via orthology, IEA based on C3 (Hsa)
- c3a.4 (complement C3a, tandem duplicate 4): marker via orthology, IEA based on C3 (Hsa)
- c3a.6 (complement C3a, tandem duplicate 6): marker via orthology, IEA based on C3 (Hsa)
- c3b.1 (complement C3b, tandem duplicate 1): marker via orthology, IEA based on C3 (Hsa)
- c3b.2 (complement C3b, tandem duplicate 2): marker via orthology, IEA based on C3 (Hsa)
- cdkn1a (cyclin dependent kinase inhibitor 1A): marker via orthology, IEA based on CDKN1A (Hsa)
- clu (clusterin): marker via orthology, IEA based on CLU (Hsa)
- col8a2 (collagen, type VIII, alpha 2): implicated via orthology, IEA based on COL8A2 (Hsa), Col8a2 (Mmu)
- loxhd1a (lipoxygenase homology PLAT domains 1a): implicated via orthology, IEA based on LOXHD1 (Hsa)
- loxhd1b (lipoxygenase homology PLAT domains 1b): implicated via orthology, IEA based on LOXHD1 (Hsa)
- slc4a11 (solute carrier family 4 member 11): implicated via orthology, IEA based on SLC4A11 (Hsa)
- tcf4 (transcription factor 4): implicated via orthology, IEA based on TCF4 (Hsa)
- zeb1a (zinc finger E-box binding homeobox 1a): implicated via orthology, IEA based on ZEB1 (Hsa)
- zeb1b (zinc finger E-box binding homeobox 1b): implicated via orthology, IEA based on ZEB1 (Hsa)
